Organism: Homo sapiens
Source: Harmonizome dataset CCLE Cell Line Gene Expression Profiles
Set type: cell line
Association: gene-cell line associations by differential expression of gene across cell lines
Measurement: gene expression by microarray

High expression (629):
ABHD1, LOC100130700, LOC100506489, STPG3, KCNA3, LOC100505853, TIMM22, POLD2, NDUFAF3, RITA1, SLC25A45, ZMIZ2, LOC646762, ATP5F1D, ABHD14A, CIMIP4, PAXIP1, CCDC191, LOC200772, SPAG6, RTP1, TMEM121, ZNF619, ZNHIT2, PSMA2,
FCHSD2, TRAV25, KISS1R, EHBP1L1, CABIN1, FGF16, DFFA, DDX56, IGHD, LINC00470, H1-4, SMYD4, CFAP47, PGAP2, CDCA5, ALKBH4, FAU, UBE2D4, CYP7A1, FASTKD4, GM2A, HMGN4, DCAF16, ERCC4, SCRN2,
ITPRIPL1, MPLKIP, CHMP7, SNAPC5, OR8G2P, MYBL2, ANXA11, IL5RA, NAIF1, LCN8, LOC100505878, ATP5MC1, LCN10, CEP128, ZNF556, PRKG1, ZNF800, STK4, TRAF3, GHRLOS, HSP90B1, NICN1, SPATA31F1, GEMIN4, CD300LB,
ACBD4, OR1A1, CNPPD1, CCDC159, TRAV10, DPF2, SLC9B2, OGDH, CFAP92, PRDM10-DT, BHLHE41, PRSS21, FAM9B, LUZP4, GALNTL5, F9, LIME1, AP5B1, NR1I3, JAKMIP3, PUS7, OR1F2P, H2AZ2, SLC30A8, ZNF285,
APOBEC3C, SON, DPY19L2P3, TEDC1, MTA1, DBF4, ORAI2, MGA, RPUSD2, ATAD5, TIRAP, ST6GALNAC4, ABCF2, ADCK2, ARMC2, SIRT4, UPF3A, PARN, RNASEH2C, NKAPP1, TOR2A, SESN1, WFDC6, CPO, FOXRED1,
TPP2, LOC100506172, RAD51, FBXL4, ANAPC5, KREMEN2, LOC100507654, PRKD3, ACTL8, DGAT2, ARHGEF12, KCNV2, PUS3, ABT1, IGLV3-25, DSCR8, GIPR, MED22, CECR3, INPP5K, PPP1R9B, C15orf32, FAM78A, SSBP1, REPIN1,
TBX5, HSD17B8, POT1, RNASE6, TBX10, FDXACB1, IKZF1, CRHR2, RNASE11, EME1, IGLV7-43, MRM3, NEK8, CWF19L2, ACSS1, BRF1, AGAP3, FAS-AS1, MRPS34, CPTP, NXT2, ZNF706, LDHAL6B, CCM2, EZH1,
ZNF768, PITPNA, LOC728084, ACY3, PROKR2, WAS, ZNF257, LOC100505841, SLC29A1, CCDC12, DCPS, BCDIN3D, TEX9, DPAGT1, TAS2R40, RBM25, MNX1, AXDND1, PNLIP, DIABLO, DNPH1, SPOP, RAD51D, COQ3, LOC653739,
SIGMAR1, SEPTIN7P2, ANKDD1A, PRKACG, OR12D2, LOC100505635, OPN5, IFNAR2, SLC33A2, GPHN, ZNF394, ATP5MF, LOC100507330, C1QTNF7, ZNF829, ERVK13-1, PYCR3, SLC2A11, TEX13A, KAT5, FOXN3, MRE11, SRM, TM7SF2, AANAT,
RFX7, CD27, ZNF37A, IFNK, DRC2, SUSD3, ACAT1, HINFP, PURB, LOC285593, LUC7L2, CCDC142, STK32C, SYNGR3, CRY2, C2orf76, PAPOLB, ICAM3, TUSC7, RBIS, ANKLE1, ZSWIM2, SPDYE1, LRRC34, NPTXR,
PACS2, TMEM223, TMEM52, PROCA1, FOXO3, TBX21, AHSA1, CHCHD10, CPXCR1, ATP6V0A1, ARHGEF3, LAX1, SH3GLB2, ZNF777, TMED4, PRPF8, SEPTIN3, ZNF652, PMS2P1, UBP1, MRPL10, GABRA6, ST7-AS2, NUDCD3, LINC00320,
PNRC2, SELPLG, PDK2, CPSF4, CSNK1E, DERL3, CAGE1, PAQR4, LOC728743, CTXN3, ELOVL3, FEN1, LOC100507462, ZNF343, UBTF, COA1, TPST2, NRIP2, LOC440117, PLD4, ORC5, PHF24, BLMH, MANEA, SLC43A2,
WDR74, ARSA, MTMR14, STMP1, MPI, OR3A3, SETD1B, POP5, ADIPOQ, PDE9A, FBXL6, MZB1, ZNF215, LALBA, TNPO3, SAC3D1, CBX7, DDX24, CCL16, LOC730101, CRYBB1, ANKS6, CCR10, DNAH1, NOPCHAP1,
GTSF1, SNHG15, ZNF200, GCN1, ZNF252P, PRKD2, LINC00301, IRF4, NUP214, ZNF470, PAPOLA, MRPL32, MAGEB18, MGC27345, SUZ12, COA4, DUT, ZNF7, CRIP1, SEC14L3, GLP2R, RSAD1, TAS2R39, ASIP, H1-3,
LINC00458, APPL1, ZC3H3, FTHL17, OPRM1, ALKBH2, NAALADL1, SRMS, ZSCAN32, ADGRG4, SPEN, NME6, FAM120C, PPP1R35, PSKH2, C12orf75, PMPCB, HCLS1, ATP5MG, ZNF775, DAXX, OR2L2, MRPS33, B3GALT1, CCDC78,
PRR14, GLOD4, CYP11B1, LRRC25, DESI1, NXPE3, FLJ37035, DUSP22, ZC2HC1C, TRAV21, LOC100507391, NXPE4, TEX26, HNRNPUL2, TASL, ATAD3C, C20orf96, GPAA1, SLC25A53, TDP1, SUN5, JSRP1, TOMM6, FIGNL1, LOC285847,
DSCR4, LOC100652931, TAS1R1, LOC283693, ADAD2, TNFRSF10A-DT, TNFRSF18, ZNF391, MRTFB, RAPSN, CCNF, PAAF1, HTRA2, MRTO4, AMER1, HERPUD2, DHRS13, FER1L5, PIM2, LOC100652911, KPNB1, TENT5C, FUZ, USP51, POLE3,
ZNF268, RPUSD4, ZBP1, MYH7, SHARPIN, LARP4, OSBPL7, MRPL48, OMD, CNOT4, ZDHHC14, CCDC167, LKAAEAR1, MCM7, WDR90, CDC16, DRC9, ADAMTS20, KNOP1, ZNF883, AKNA, BLNK, LOC151121, FDX1, LOC148413,
SP2, COL4A4, SPATA31E1, NUP205, CNDP2, MEI1, OIP5, GHRH, MDN1, RECQL4, ERH, CCR5, CXCR3, KMT2C, LOC100134368, IGHV3-23, KCNK9, ZC3H11D, LRRC58, QARS, GATC, KIFC1, KBTBD4, BPIFB6, PM20D2,
GIMAP8, CHAMP1, ADARB2-AS1, IQCH, HCN2, ANKRD40, NOL9, KMT2E, USP16, RFXANK, DKFZp451B082, INSL6, NDUFAF1, SYNRG, ANKAR, WDR6, MED6, PRNT, ADORA2A, CLP1, TEDC2, HEPACAM, SMARCC1, CRYGB, SPTY2D1,
NCKAP1L, GP1BA, PNOC, TRAV23DV6, ERCC6L, LOC100507506, TRBC2, KLF13, ZNF84, RAMP2, IL27RA, POLR2J, COMMD3, TTLL2, CNBP, VPS33A, COX6C, CFAP410, WDR18, COQ8A, MTO1, ZNF839, CCDC54, CIMAP2, PRSS50,
OTOS, ABCB10, SRRM2, SACS-AS1, TBATA, ZMYND19, CYP27B1, FBXO43, SFXN2, AQP3, ZFAND2B, SOD1, ESCO1, GFRA3, UBR5, SLC25A40, SRRT, INTS4, PPM1M, VPS53, IZUMO1, NUMB, LOC400958, NAA60, TUT1,
CAPN7, GPR22, TPP1, R3HDM4, LIPC, LOC100505650, OR10A4, SCN10A, POTEKP, SACM1L, MRGPRX1, SND1, FGD2, ZNF783, LOC728485, TREX1, THYN1, LOC100507443, SH2D3C, IGHV3-9, ESR2, STOML2, CELF6, CHIT1, CNPY1,
NPY2R, ASB12, ZNF441, ATP1B4, URGCP, U2AF1L4, SLC37A4, SNRNP25, RASGRP2, TRUB2, CCR2, GH2, PSMD13, C3orf36, NFATC2IP, IRF5, MAGEB6, DECR2, OPRL1, SOAT2, MIR17HG, SNAI3, EGFEM1P, CYC1, SCN2B,
LOC100506922, ZNF282, PDCD4, TSPEAR, RAB42, DNAJC4, LOC100129104, FKSG29, ZNF212, MDFIC, ADAM7, CD37, TMEM109, FZD3, KDM4D, GTF2A1, LSP1, IFI27L1, CTAG2, POU2F1, E2F2, ASB16, LOC100506403, RMND5A, USE1,
LCT, OR2L13, LAMB2P1, DIXDC1

Low expression (190):
STX12, USP32, MAPK9, OGFOD3, DPYSL2, COMMD10, KIAA1191, CD2, BRD3OS, LOC81691, SIRT7, TBCK, TM2D1, VEZF1, NUB1, SLC39A11, FUT8, VMP1, IFNA5, CTBP2, GAA, CORO1B, JMJD6, PLCB3, H4C3,
COG1, ARHGAP17, TANGO2, WDR45B, BTF3L4, CSNK1A1, DDX5, NDUFS4, EIF2AK2, H1-0, LEPROT, HERC4, LRRC1, ITFG1, SLC45A4, MFSD11, IQUB, PLSCR1, BRD3, IDH2, CBLB, CHD9, LOC100507351, ANKRD50, GALNT11,
MFHAS1, CD99, FZD9, RAB18, TRIM63, ZNRF1, PRKAR1A, RNASET2, TRIM37, CTTNBP2NL, GFPT1, CTSL, RRAS2, EGR1, PHLPP1, SEC14L1, RAC1, CKLF, TBC1D8, MID1IP1, TMED7, CLDN12, CSNK1D, ZSWIM6, DTX3L,
KPNA1, MBOAT2, SCOC, ZCCHC2, KCTD1, CENPB, MBOAT1, MAP3K20, CYTH2, ARMCX5-GPRASP2, PHACTR4, STAM, OXR1, GNA12, CALM2, TP53BP2, SYNJ2BP, MT2A, NDEL1, STX8, ACOX1, PTK2, NPLOC4, OR2L1P, PCTP,
RAB1A, AADAC, RIC8B, TFF3, IDH1, CRNDE, RAI1, COG4, THNSL1, RTN4, HIF1A, CABP2, NCKAP1, TRIQK, SYT14, MIER2, PHAF1, FTO, PARP14, IER2, ASMTL, CDC42BPA, YPEL5, ENC1, EXTL2,
SIAH1, RNF11, SAR1B, PRELID2, NDRG1, RAP1GAP2, TGIF1, NEK6, REEP5, MAP4K3, CSRNP2, CCDC24, PPFIBP1, DYNC2LI1, ARMCX5, DYNC1LI2, PPCS, SNX13, MORN4, ANAPC13, SOX4, GJB3, STAMBP, WDR5B, TRPM5,
SNX8, BRD8, ARFGAP3, UBL3, ZNF319, MAPK7, UEVLD, TCF7L2, TMEM51, CSMD2, ZMYM1, CLTC, DDX60L, SPRED2, MRPL45, ERMAP, SACK1C, POMGNT1, PHKB, SLC30A5, ACBD5, SPRED1, IMMP2L, TAS2R10, TMEM263,
MKS1, RTL6, RBFOX2, MSRB2, FPGT, WSB2, SGSH, ST20-AS1, CFAP20, NEDD4, DYNLL2, DLG5, BAIAP2, ABCA5, WWOX

Gene list: KMS12BM
cell line derived from haematopoietic_and_lymphoid_tissue (Cancer Cell Line Encyclopedia)
